GO term: protein C-terminal carboxyl O-methyltransferase activity
Species: Macaca mulatta
Database: Gene Ontology annotations
Description: Catalysis of the transfer of a methyl group to the oxygen atom of a carboxyl group at the C-terminal of a protein.
Identifier: GO:0003880
Synonyms: C-terminal protein carboxyl methyltransferase activity
Parent terms: is a protein carboxyl O-methyltransferase activity
Child terms with annotated genes: protein C-terminal S-isoprenylcysteine carboxyl O-methyltransferase activity (1); protein C-terminal leucine carboxyl O-methyltransferase activity (1)
Aspect: molecular function
Evidence codes: IEA electronic annotation

Genes annotated directly (1):
- LCMT1 (leucine carboxyl methyltransferase 1): enables, IEA

Further genes annotated to more specific terms (1):
ICMT
